Organism: Drosophila melanogaster
Source: Alliance of Genome Resources curated wild-type expression

Genes expressed here (1):
- smid (smallminded): (adult stage, in situ reporter) PMID:8788252

Structure: campaniform sensillum of ventral radius Sc4v
Campaniform sensillum of the proximal radius on the ventral surface of the adult wing. There are four or five elliptical sensilla with low profile and with a socket (type 6), often arranged in a diamond pattern. Each sensillum is between 2.5-3.5 micrometers in length.
Identifier: FBbt:00004349
Synonyms: sensillum campaniformium of ventral radius Sc4v; v.Rad.A
Parent terms: is a campaniform sensillum of ventral radius; part of proximal radius
